Al Kaissi syndrome
Mus musculus, Alliance of Genome Resources disease annotations

An autosomal recessive intellectual developmental disorder characterized by growth retardation, spine malformation, particularly of the cervical spine, dysmorphic facial features, and delayed psychomotor development with moderate to severe intellectual disability that has material basis in homozygous mutation in the CDK10 gene on chromosome 16q24.

Identifier: DOID:0070738
Synonyms: ALKAS; CDK10-related condition; growth retardation, spine malformation, dysmorphic facies, and developmental delay
Parent terms: is a autosomal recessive intellectual developmental disorder; is a syndrome; is a Growth Disorders; is a Multiple Abnormalities
Evidence codes: IEA electronic annotation

Associated genes (1):
- Cdk10 (cyclin dependent kinase 10): implicated via orthology, IEA based on CDK10 (Hsa)
